Organism: Homo sapiens
Source: miEAA, miRTarBase mature

microRNAs (11):
- hsa-miR-6893-5p
- hsa-miR-650
- hsa-miR-3660
- hsa-miR-4645-3p
- hsa-miR-6849-3p
- hsa-miR-3612
- hsa-miR-4293
- hsa-miR-4526
- hsa-miR-6808-5p
- hsa-miR-1827
- hsa-miR-940

microRNA set: B4GALNT1
